Organism: Mus musculus
Source: singleCellBase
Tissue: Retina

Markers, PMID 31843893 (6):
- Cd19 (CD19 antigen)
- Cd2 (CD2 antigen)
- Cd22 (CD22 antigen)
- Cd24a (CD24a antigen)
- Cr2 (complement receptor 2)
- Ms4a1 (membrane-spanning 4-domains, subfamily A, member 1)

Cell type: B cells, Retina
Papers: Comprehensive analysis of a Mouse model of spontaneous uveoretinitis using single-cell RNA sequencing
